PMC2780838 F1
Homo sapiens, Enrichr library PFOCR Pathways 2023

Study: PMC2780838
Set type: genes read from a pathway figure of a published paper
Resource: https://pfocr.wikipathways.org/

Genes (15):
- C1S (complement C1s)
- C1S1
- C1S2
- C2 (complement C2)
- C3 (complement C3)
- C4A (complement C4A (Chido/Rodgers blood group))
- C4B (complement C4B (Chido/Rodgers blood group))
- C5 (complement C5)
- C6 (complement C6)
- C7 (complement C7)
- C9 (complement C9)
- CR1 (complement C3b/C4b receptor 1 (Knops blood group))
- MASP1 (MBL associated serine protease 1)
- MASP2 (MBL associated serine protease 2)
- TCN1 (transcobalamin 1)
